# meiotic cytokinesis (GO:0033206)

Organism: Drosophila melanogaster
Source: FlyEnrichr library GO Biological Process GeneRIF Predicted zscore
Set type: genes predicted for the term from their co-expression with genes already linked to it

Genes (13):
- ball (ballchen)
- BoYb (Brother of Yb)
- BubR1 (Bub1-related kinase)
- emb (embargoed)
- Gen (XPG-like endonuclease)
- IntS14 (Integrator 14)
- Iswi (Imitation SWI)
- Klp61F (Kinesin-like protein at 61F)
- ncd (non-claret disjunctional)
- pav (pavarotti)
- Prp19 (Pre-RNA processing factor 19)
- sti (sticky)
- thoc5 (thoc5)
